# KEGG_MEDICUS_REFERENCE_SPLICEOSOME_DISASSEMBLY

Organism: Homo sapiens
Source: MSigDB 2026.2.Hs, KEGG MEDICUS pathways

Pathway Definition from KEGG: Pcomplex == CWF19L2 -- DHX8 -> ILScomplex+(mRNA+EJC) -- DHX15 -> IntronLariat+U2SnRNP+U5snRNP+NTC+NTR. Spliceosome disassembly. Pathway ID: N01994. Pathway type: Reference. Pathway class: nt06547 Spliceosome.

Members (55):
- AQR (aquarius intron-binding spliceosomal factor)
- BCAS2 (BCAS2 pre-mRNA processing factor)
- BUD31 (BUD31 spliceosome associated protein)
- CACTIN (cactin, spliceosome C complex subunit)
- CASC3 (CASC3 exon junction complex subunit)
- CDC40 (cell division cycle 40)
- CDC5L (cell division cycle 5 like)
- CRNKL1 (crooked neck pre-mRNA splicing factor 1)
- CTNNBL1 (catenin beta like 1)
- CWC15 (CWC15 spliceosome associated protein)
- CWC22 (CWC22 spliceosome associated protein)
- CWF19L2 (CWF19 like cell cycle control factor 2)
- DHX15 (DEAH-box helicase 15)
- DHX8 (DEAH-box helicase 8)
- EFTUD2 (elongation factor Tu GTP binding domain containing 2)
- EIF4A3 (eukaryotic translation initiation factor 4A3)
- FAM32A (family with sequence similarity 32 member A)
- HSPA8 (heat shock protein family A (Hsp70) member 8)
- MAGOH (mago homolog, exon junction complex subunit)
- MAGOHB (mago homolog B, exon junction complex subunit)
- NCBP1 (nuclear cap binding protein subunit 1)
- NCBP2 (nuclear cap binding protein subunit 2)
- NKAP (NFKB activating protein)
- PLRG1 (pleiotropic regulator 1)
- PPIE (peptidylprolyl isomerase E)
- PPIL1 (peptidylprolyl isomerase like 1)
- PRKRIP1 (PRKR interacting protein 1)
- PRPF19 (pre-mRNA processing factor 19)
- PRPF6 (pre-mRNA processing factor 6)
- PRPF8 (pre-mRNA processing factor 8)
- RBM22 (RNA binding motif protein 22)
- RBM8A (RNA binding motif protein 8A)
- RNU2-1 (RNA, U2 small nuclear 1)
- RNU5A-1 (RNA, U5A small nuclear 1)
- RNU5B-1 (RNA, U5B small nuclear 1)
- RNU6-1 (RNA, U6 small nuclear 1)
- SDE2 (spliceosome associated SDE2)
- SLU7 (spliceosome associated SLU7)
- SNRNP200 (small nuclear ribonucleoprotein U5 subunit 200)
- SNRNP40 (small nuclear ribonucleoprotein U5 subunit 40)
- SNRPA1 (small nuclear ribonucleoprotein polypeptide A')
- SNRPB (small nuclear ribonucleoprotein polypeptides B and B1)
- SNRPB2 (small nuclear ribonucleoprotein polypeptide B2)
- SNRPD1 (small nuclear ribonucleoprotein D1 polypeptide)
- SNRPD2 (small nuclear ribonucleoprotein D2 polypeptide)
- SNRPD3 (small nuclear ribonucleoprotein D3 polypeptide)
- SNRPE (small nuclear ribonucleoprotein polypeptide E)
- SNRPF (small nuclear ribonucleoprotein polypeptide F)
- SNRPG (small nuclear ribonucleoprotein polypeptide G)
- SNW1 (SNW domain containing 1)
- SRRM2 (serine/arginine repetitive matrix 2)
- TXNL4A (thioredoxin like 4A)
- U2AF1 (U2 small nuclear RNA auxiliary factor 1)
- U2AF2 (U2 small nuclear RNA auxiliary factor 2)
- XAB2 (XPA binding protein 2)

Exact source: N01994
